ZNF74 (zinc finger protein 74)
Homo sapiens, ChEA3 tissue library, innate immunity

Content: genes co-expressed with the factor in samples of this tissue

Co-expressed genes (300):
CASC3, PIP4K2B, HLTF, MORN4, USP22, ATCAY, TTC3, IFT81, TMTC4, PSIP1, KIF3A, CASTOR3P, TCAF1, MAST1, GPC2, KIAA1549, ST8SIA1, NOVA1, SCHIP1, HMGN1, ATRX, MCF2L, CELSR3, MYT1L, ZIC1,
RCN2, LMX1B, NMNAT2, ABI2, ZNF532, AP2B1, IFT38, RCOR2, FGF11, RP11-382A20.3, SCN3B, RBFOX2, SOX11, FNBP1L, POU3F3, KIF21A, SMARCC2, FRRS1L, CBX1, TUBB2B, CTNND2, IRX2, SCD5, VANGL2, FAM171A1,
DZIP3, MAP6, MEX3A, KAZN, ARHGAP35, NAPB, SEMA6A, DPP10, GNAZ, PNMA2, GOLGA2P10, ARK2C, KIAA0408, PPFIA2, NDRG4, HTATSF1, PNMA8A, CRMP1, POU4F1, NUDT3, SPTBN1, NREP, GPM6B, WNT7A, NAP1L1,
CACNG8, MAPK10, RFX4, FEZ1, AGAP1, DCLK2, NEO1, SV2A, MAP9, RUNX1T1, KCNQ2, RAB6B, STOX2, KIF5A, RP3-403A15.5, SNAP91, SOBP, GPM6A, ST8SIA2, SHANK2, MAGI1, AUTS2, WNT3, NOVA2, CDH2,
SOX4, ARFGEF3, PFN2, CADPS, DPYSL3, CD24, ARHGEF25, PRR36, SLC35F1, EBF2, DCX, GRIA3, SRGAP3, NFIB, PAK3, SDK1, KIAA1549L, NSG2, NFIA, ADGRB3, RGMB, SRCIN1, ENOX1, PDZRN3, POU3F2,
DPYSL5, ATP1A3, NPAS3, PTPRD, KIF26B, LRRC7, TMEM35A, CLIP3, ZNF334, SEPTIN3, MYH10, TUB, EN1, EFNB3, KIF5C, TMEM132C, DDAH1, TMEM178B, ADGRA3, ZFYVE9, PAX3, SOX9, SYT11, DBN1, SIX2,
NUDT11, ANK2, GNG2, DLG5, PRRC2B, RAB3C, DZIP1, ZNF606, CHL1, SLAIN1, ENO2, GRIA4, KIF3C, AKAP6, GRIA1, SORBS1, HSDL1, WNK3, NAP1L3, ZIC2, RFTN2, MSL1, FIBIN, IRX1, RBFOX1,
CASK, DACH1, RALGPS1, NCAN, ROBO1, LRATD1, CXADR, DCLK1, CTNNA2, MAPT, TSPAN6, PPP2R2B, IGDCC4, MAP2, SYT13, PGAP4, ATAD1, DLG2, SHC3, SERTAD4, B3GALNT1, MPP2, NTM, ABCA3, TMOD2,
ABAT, GNAO1, ADCY2, ZNF536, EBF3, JAM2, ELAVL2, CPLX2, DENND2A, NYAP1, GOLGA2P7, NLGN3, SALL2, DISP3, KLHDC8A, APLP1, IL17RD, ARL10, RGS8, SOX1, ROBO2, PHF14, TFAP2B, PCDHB2, GABRB3,
LMTK3, SLC17A6, CALB2, GPRASP1, CACNA2D1, KLHL7, PCDHGB6, CNN3, GRIA2, SBK1, NEUROD6, REEP1, POU3F4, CRB2, SLC25A4, ZIC4, BEX1, NFASC, ADCYAP1R1, MAGEF1, SLC16A14, PDE9A, NOL4, MYEF2, NADK2,
NR2F2, ADCY1, SNCAIP, PKIA, ST6GAL2, STK39, WNK2, GPRASP3, TRIM9, DPYSL4, SCAMP1, PEG3, OGA, TMEFF1, NRXN1, LSM14A, PLEKHG1, STMN2, ARHGAP21, ASXL3, KLHL23, B4GAT1, CCDC184, ZC3H13, NEGR1,
ELAVL4, MN1, KIF1A, SCN2A, ADCYAP1, PIK3R3, DAB1, TSPAN5, PCYT1B, LNPK, EGLN1, ZNF711, KLHDC2, CASD1, PHF21B, ELMOD1, MAGI3, CNTN4, ACSS3, ZIC3, TRIM2, JPH4, GRIK5, WASF3, CEP97
